Lysosome Vesicle Biogenesis
Homo sapiens, Harmonizome dataset Reactome Pathways 2024

Link: https://reactome.org/PathwayBrowser/#/R-HSA-432720
Set type: pathway
Association: protein-pathway associations from curated pathways
Measurement: association by literature curation

Genes (35):
- AP1B1 (adaptor related protein complex 1 subunit beta 1)
- AP1G1 (adaptor related protein complex 1 subunit gamma 1)
- AP1G2 (adaptor related protein complex 1 subunit gamma 2)
- AP1M1 (adaptor related protein complex 1 subunit mu 1)
- AP1M2 (adaptor related protein complex 1 subunit mu 2)
- AP1S1 (adaptor related protein complex 1 subunit sigma 1)
- AP1S2 (adaptor related protein complex 1 subunit sigma 2)
- AP1S3 (adaptor related protein complex 1 subunit sigma 3)
- AP4B1 (adaptor related protein complex 4 subunit beta 1)
- AP4E1 (adaptor related protein complex 4 subunit epsilon 1)
- AP4M1 (adaptor related protein complex 4 subunit mu 1)
- AP4S1 (adaptor related protein complex 4 subunit sigma 1)
- APP (amyloid beta precursor protein)
- ARF1 (ARF GTPase 1)
- ARRB1 (arrestin beta 1)
- BLOC1S1 (biogenesis of lysosomal organelles complex 1 subunit 1)
- CHMP2A (charged multivesicular body protein 2A)
- CLTA (clathrin light chain A)
- CLTB (clathrin light chain B)
- CLTC (clathrin heavy chain)
- CLVS1 (clavesin 1)
- CLVS2 (clavesin 2)
- CTSZ (cathepsin Z)
- DNAJC6 (DnaJ heat shock protein family (Hsp40) member C6)
- DNASE2 (deoxyribonuclease 2, lysosomal)
- DNM2 (dynamin 2)
- GNS (glucosamine (N-acetyl)-6-sulfatase)
- HGS (hepatocyte growth factor-regulated tyrosine kinase substrate)
- HSPA8 (heat shock protein family A (Hsp70) member 8)
- M6PR (mannose-6-phosphate receptor, cation dependent)
- SH3GL2 (SH3 domain containing GRB2 like 2, endophilin A1)
- TXNDC5 (thioredoxin domain containing 5)
- VAMP2 (vesicle associated membrane protein 2)
- VAMP7 (vesicle associated membrane protein 7)
- VAMP8 (vesicle associated membrane protein 8)
